Organism: Homo sapiens
Source: CellMarker 2.0
Tissue: Pancreas
Condition: Pancreatic Ductal Adenocarcinoma

Marker genes (3):
- ACTA2 (actin alpha 2, smooth muscle): experiment (PMID 33819739)
- FN1 (fibronectin 1): experiment (PMID 33819739)
- TAGLN (transgelin): experiment (PMID 33819739)

Cell type: Pan-cancer associated fibroblast, Pancreas, Pancreatic Ductal Adenocarcinoma
Papers: Single-cell RNA-seq reveals dynamic change in tumor microenvironment during pancreatic ductal adenocarcinoma malignant progression. EBioMedicine 2021 (PMID 33819739)
